Organism: Mus musculus
Source: MSigDB 2026.2.Mm, GO biological process

Members (306):
Aanat Ace Ace2 Ace3 Adam10 Adh1 Adh4 Adh6a Adh6b Adh7 Adm Afp Agt Ahdc1 Akr1b1 Akr1b10 Akr1b7 Akr1b8 Akr1c13 Akr1c14 Akr1c18 Akr1c19 Akr1c21 Akr1c6 Akr1d1
Aldh1a1 Aldh1a2 Aldh1a3 Aldh1a7 Aldh8a1 Anpep Aox1 Arl15 Arnt Asmt Atp1a1 Atp6ap2 Awat2 Bbs1 Bco1 Bco2 Bmp2 Bmp5 Bmp6 Bmpr1b Cacna1a Cacna1h Cel Ces1a Ces1b
Ces1c Ces1d Ces1e Ces1f Ces1g Ces1h Ces2a Ces2c Ces2e Ces2g Ces2h Cga Chst10 Chst8 Clcn2 Comt Corin Cpa3 Cpa4 Cpe Cpq Crabp2 Crhbp Crym Ctns
Ctsb Ctsk Ctsl Cyp11a1 Cyp11b1 Cyp11b2 Cyp17a1 Cyp19a1 Cyp1a1 Cyp1a2 Cyp1b1 Cyp21a1 Cyp26a1 Cyp26b1 Cyp26c1 Cyp27a1 Cyp2c40 Cyp2c54 Cyp2c55 Cyp2c65 Cyp2c66 Cyp2c67 Cyp2c68 Cyp2c69 Cyp2d22
Cyp2s1 Cyp2w1 Cyp3a11 Cyp3a16 Cyp3a41a Cyp3a44 Cyp46a1 Dab2 Ddo Dgat1 Dgat2 Dgkq Dhrs11 Dhrs2 Dhrs3 Dhrs4 Dhrs7 Dhrs7l Dhrs9 Dio1 Dio2 Dio3 Disp1 Dkk3 Duox1
Duox2 Duoxa1 Duoxa2 Ece1 Ece2 Ednrb Eef1ece2 Egr1 Enpep Enpp1 Ero1b Esr1 Fabp1 Fdx1 Ffar3 Foxa1 Foxe1 Fshr Furin Gal Gata3 Gcnt4 Gh Ghr Ghrhr
Gm2044 Gnaq Gnb3 Gulp1 H6pd Hfe Hid1 Hif1a Hpn Hsd11b1 Hsd17b1 Hsd17b10 Hsd17b11 Hsd17b12 Hsd17b2 Hsd17b3 Hsd17b4 Hsd17b6 Hsd17b7 Hsd17b8 Hsd3b1 Hsd3b2 Hsd3b3 Hsd3b4 Hsd3b5
Hsd3b6 Hsd3b9 Hsdl1 Hsp90b1 Htt Ide Igf1 Igf1r Igf2 Inhba Ins2 Iyd Kcnma1 Lcn5 Lep Lhcgr Lipe Lrat Lvrn Mc2r Med1 Mep1a Mir205hg Mme Myt1
Naglu Nr3c1 Nr5a1 Nr5a2 P4hb Papss2 Pax8 Pcsk1 Pcsk1n Pcsk2 Pcsk4 Pcsk5 Pcsk6 Pde8b Pdgfra Pdx1 Plb1 Plekha1 Pnlip Pnpla2 Pomc Por Ppargc1a Prcp Prep
Prkcd Prkce Prlhr Prmt3 Psg18 Ptpn11 Rbp1 Rbp4 Rdh1 Rdh10 Rdh11 Rdh12 Rdh13 Rdh14 Rdh16 Rdh16f2 Rdh19 Rdh5 Rdh7 Rdh8 Rdh9 Ren1 Rest Retsat Rpe65
Safb Scarb1 Scg5 Schip1 Scnn1b Scp2 Sdr16c5 Sdr9c7 Selenom Sgpl1 Shh Slc16a10 Slc16a2 Slc26a7 Slc30a5 Slc30a8 Slc5a5 Slco1c1 Slco4a1 Spp1 Srd5a1 Srd5a2 Star Stard3 Stat5b
Stc2 Stub1 Sult1a1 Sult1b1 Sult1e1 Sult2a1 Sult2a2 Sult2a3 Sult2a4 Sult2a5 Sult2a6 Sult2a7 Sult2a8 Tcf7l2 Tg Tiparp Tpo Tspo Ugt1a1 Ugt1a2 Ugt1a6a Ugt1a6b Ugt1a7c Ugt1a8 Ugt1a9
Ugt2b1 Ugt2b34 Ugt2b5 Wnt4 Yipf5 Zmpste24

Set: GOBP_HORMONE_METABOLIC_PROCESS
hormone metabolic process
Exact source: GO:0042445
